Organism: Homo sapiens
Source: miEAA, TAM Function precursor

microRNAs (17):
hsa-mir-106b, hsa-mir-122, hsa-mir-125b-1, hsa-mir-125b-2, hsa-mir-126, hsa-mir-155, hsa-mir-17, hsa-mir-198, hsa-mir-20a, hsa-mir-21, hsa-mir-223, hsa-mir-26a-1, hsa-mir-26a-2, hsa-mir-29a, hsa-mir-92a-1, hsa-mir-92a-2, hsa-mir-93

microRNA set: Latent Virus Replication
